# Intestinal stem cell, PeriBiliary cell gland, Ampullary Cancer

Organism: Mus musculus
Source: CellMarker 2.0
Tissue: PeriBiliary cell gland
Condition: Ampullary Cancer

Marker genes (2):
- Axin2 (axin 2): experiment (PMID 33465373)
- Olfm4 (olfactomedin 4): experiment (PMID 33465373)

Cell Ontology: CL:0000034
Papers: Axin2 + PeriBiliary cell Glands in the Periampullary Region Generate Biliary cell Epithelial Stem Cells That Give Rise to Ampullary Carcinoma. Gastroenterology 2021 (PMID 33465373)
